GO term: transcription regulator complex
Species: Mus musculus
Database: Gene Ontology annotations
Description: A protein complex that is capable of associating with DNA by direct binding, or via other DNA-binding proteins or complexes, and regulating transcription.
Identifier: GO:0005667
Parent terms: is a protein-containing complex
Child terms with annotated genes: RNA polymerase I transcription regulator complex (5); NuRD complex (17); transcription repressor complex (93); snRNA-activating protein complex (5); RNA polymerase II transcription regulator complex (282); RNA polymerase III transcription regulator complex (10); CHOP-ATF3 complex (2)
Aspect: cellular component
Evidence codes: EXP inferred from experiment; IBA biological aspect of ancestor; IC inferred by curator; IDA direct assay; IEA electronic annotation; IGI genetic interaction; IMP mutant phenotype; IPI physical interaction; ISA sequence alignment; ISO sequence orthology; ISS sequence or structural similarity; TAS traceable author statement

Genes annotated directly (216):
- Aatf: part of, IDA PMID:19911006
- Abt1: part of, IDA PMID:10648625
- Ahr: part of, TAS PMID:11025203
- Ajuba: part of, IDA PMID:18347060
- Alx1: part of, IDA PMID:9847249
- Alx4: part of, IPI with Lef1 PMID:11696550; IDA PMID:9847249
- Ankrd1: part of, IDA PMID:9043061
- Arid2: part of, ISO PMID:16782067
- Arid5a: part of, IPI with Sox9 PMID:21346191
- Arnt: part of, TAS PMID:11025203; IDA PMID:9000051; IEA
- Arnt2: part of, IDA PMID:14701734; IEA
- Ascl3 (achaete-scute family bHLH transcription factor 3): part of, IPI with Tcf3 PMID:11784080; IEA
- Atf1: part of, IDA PMID:11354513; ISO; IEA
- Atf4: part of, IDA PMID:16751105
- Atf5: part of, IDA PMID:10777215
- Atf7ip: part of, IDA PMID:10777215; IBA
- Barx2: part of, IDA PMID:15728386
- Bmal1: part of, IDA PMID:16606840; IDA PMID:22653727; IEA; ISO
- Bsx: part of, IDA PMID:17550780
- Cdk2: part of, IDA PMID:10082561
- Cdk4: part of, IDA PMID:10082561
- Cebpa: part of, IDA PMID:12861022; ISO; IEA
- Clock: part of, IDA PMID:16606840; IDA PMID:22653727; IEA; ISO
- Cops5: part of, TAS PMID:9707402
- Creb1: part of, IDA PMID:11354513; ISO; IEA
- Crebbp: part of, IDA PMID:12464179; IDA PMID:16606840; IBA; ISO; 1 more
- Creg1: part of, IDA PMID:9710587
- Crem: part of, IDA PMID:11354513
- Crx: part of, IDA PMID:15689355
- Ctnnb1 (catenin beta 1): part of, IDA PMID:12464179; IDA PMID:12861022; IDA (part of future pituitary) PMID:16678101; IDA (part of pituitary gland) PMID:16678101; 3 more
- Dach1: part of, IDA PMID:14628042; IPI with Hdac1 PMID:17182846; IPI with Jun PMID:17182846; IPI with Hdac2 PMID:17182846; 3 more
- Dazap2: part of, IC PMID:14530442
- Dcp1a: part of, ISA PMID:11836524
- Dhrs7b: part of, IPI with Prdm16 PMID:28930673
- Dmbx1: part of, IDA PMID:15890343
- E2f1: part of, IDA PMID:10082561; IEA
- Ecsit: part of, IDA PMID:14633973
- Ep300: part of, IDA PMID:12464179; IDA PMID:19828133; IBA; IEA
- Epas1: part of, IDA PMID:12464608; IEA; ISO; IBA
- Ets1 (Ets proto-oncogene 1, transcription factor): part of, IDA PMID:12464608
- Eya3: part of, IPI with PR:Q60698 PMID:19008232; IPI with Six1 PMID:19008232
- Figla: part of, IEA; ISO; ISS PMID:15044608
- Fos: part of, IDA PMID:12943993
- Foxa2: part of, IDA PMID:26494787
- Foxd3: part of, TAS PMID:11684651
- Foxe3 (forkhead box E3): part of, IEA; ISO PMID:10652278
- Foxh1: part of, IDA PMID:17568773; IDA PMID:9702197; IEA; ISO
- Gata2: part of, IDA (part of interneuron) PMID:19323994
- Gata6: part of, IDA PMID:17164424
- Glis2: part of, ISS PMID:11262234
- Gsc (goosecoid homeobox): part of, IDA PMID:17568773
- Hand2: part of, IDA PMID:11812799
- Hdac1: part of, IPI with Jun PMID:17182846; IPI with Hdac2 PMID:17182846; IPI with Sin3a PMID:17182846; IPI with PR:Q60974 PMID:17182846; 2 more
- Hdac2: part of, IPI with Hdac1 PMID:17182846; IPI with Jun PMID:17182846; IPI with Sin3a PMID:17182846; IPI with PR:Q60974 PMID:17182846; 1 more
- Helt: part of, IDA PMID:14764602
- Hes6: part of, IDA PMID:10851137
- Hey2: part of, ISS PMID:10588864
- Heyl: part of, ISS PMID:10588864
- Hif1a (hypoxia inducible factor 1, alpha subunit): part of, ISO; IBA
- Hivep2: part of, TAS PMID:11668343
- Hnf1a (HNF1 homeobox A): part of, IPI with Hnf1b PMID:14570708
- Hnf1b: part of, IPI with Hnf1a PMID:14570708
- Hnf4g: part of, ISS PMID:10786614
- Hoxa10: part of, IDA PMID:9343407
- Hoxa11: part of, IDA PMID:9343407
- Hoxa9: part of, IDA PMID:9343407
- Hoxb13 (homeobox B13): part of, IDA PMID:9343407
- Hoxd12: part of, IDA PMID:9343407
- Ikzf1: part of, TAS PMID:11805317
- Irx4: part of, ISS PMID:10625552
- Jun: part of, IDA PMID:12798298; IDA PMID:12943993; IPI with Hdac2 PMID:17182846; IPI with Sin3a PMID:17182846; 4 more
- Kat5: part of, IDA PMID:12464179
- Klf4: part of, IDA (part of embryonic stem cell) PMID:22723415; ISO; IEA
- Klf5: part of, IDA PMID:27743478
- Lbx1: part of, IDA PMID:15528197
- Ldb1: part of, IMP PMID:18539116; IDA (part of interneuron) PMID:19323994; IDA PMID:26494787; IBA; 2 more
- Ldb2: part of, IDA PMID:9192866; IBA
- Lef1: part of, IPI with Alx4 PMID:11696550; IDA (part of chondrocyte) PMID:30659184; ISO
- Lhx1: part of, IDA PMID:26494787
- Lhx3: part of, IDA PMID:18539116; IDA PMID:9192866
- Lpin1: part of, IDA PMID:20385772
- Mafb: part of, IDA PMID:12798298
- Mafg: part of, TAS PMID:14978030
- Med23: part of, ISO; IBA; IEA
- Med25: part of, IPI with Sox9 PMID:21427722; IPI with Wwp2 PMID:21427722; IBA
- Meis1: part of, IDA PMID:10373562; IDA PMID:12183364; IDA PMID:9343407; IDA PMID:9405651
- Mga: part of, IDA PMID:10601024; IEA
- Mkx: part of, IC PMID:19235719
- Mlxipl: part of, IDA PMID:11230181
- Msx1: part of, IPI with Tbx5 PMID:18285513
- Msx2: part of, IPI with Tbx5 PMID:18285513; IPI with Tbx3 PMID:18285513
- Myod1: part of, IDA PMID:2503252
- Ncoa1: part of, EXP PMID:17215127; IEA; ISO
- Ncoa2: part of, IPI PMID:21152046; IEA; ISO
- Ncoa6: part of, IDA PMID:10681503; IBA
- Ncor1 (nuclear receptor co-repressor 1): part of, IPI with Hdac1 PMID:17182846; IPI with Jun PMID:17182846; IPI with Hdac2 PMID:17182846; IPI with Sin3a PMID:17182846; 1 more
- Nfatc1: part of, IPI with Nfatc2 (part of T cell) PMID:19561615; IPI with Riox2 (part of T cell) PMID:19561615; IBA
- Nfatc2: part of, IPI with Nfatc1 (part of T cell) PMID:19561615; IPI with Riox2 (part of T cell) PMID:19561615; IDA PMID:8235597; IBA
- Nfatc4: part of, IDA PMID:20385772; IBA
- Nfe2l2: part of, TAS PMID:14978030
- Nfyb: part of, IC PMID:15601870; IEA
- Nfyc (nuclear transcription factor-Y gamma): part of, IC PMID:15601870; IEA
- Nkx2-1: part of, IDA PMID:11733512; IDA PMID:14970209; IDA PMID:17164424; IEA; 1 more
- Nkx2-5: part of, IDA PMID:12023302
- Nobox (NOBOX oogenesis homeobox): part of, IC PMID:17494914
- Npas4: part of, IDA PMID:14701734; IBA
- Nr1i2: part of, EXP PMID:17215127; IEA; ISO
- Nr2e3: part of, IDA PMID:15689355
- Nr4a1: part of, IDA PMID:9155013; IBA
- Nr4a3: part of, IDA PMID:9155013; IBA
- Nr6a1: part of, IDA PMID:16166633
- Nrbf2: part of, ISO PMID:10786636
- Nrf1: part of, TAS PMID:11134350
- Olig1: part of, ISS PMID:10719889
- Olig2: part of, ISS PMID:10719889
- Onecut3: part of, IDA PMID:11944891
- Otx2: part of, IDA PMID:26494787
- Pax1: part of, TAS PMID:10197584; IEA
- Pax2: part of, TAS PMID:10197584; IEA
- Pax3: part of, TAS PMID:10197584; IEA
- Pax4: part of, TAS PMID:10197584; IEA
- Pax5: part of, TAS PMID:10197584; IEA
- Pax6: part of, TAS PMID:10197584; IEA
- Pax7: part of, TAS PMID:10197584; IEA
- Pax8: part of, TAS PMID:10197584; IEA
- Pax9: part of, TAS PMID:10197584; IEA
- Pbx1: part of, IDA PMID:10381567; IDA PMID:14764653; IDA PMID:17049510; IDA PMID:9405651; 1 more
- Pbx2: part of, IDA PMID:10381567
- Pbx3: part of, IDA PMID:10381567; IDA PMID:15466398
- Pbxip1 (pre B cell leukemia transcription factor interacting protein 1): part of, IDA (part of chondrocyte) PMID:30659184
- Pdlim1 (PDZ and LIM domain 1 (elfin)): part of, IDA PMID:12464179
- Pitx1: part of, IDA PMID:9192866
- Pitx2: part of, IDA PMID:12464179; ISO; IEA
- Pknox1: part of, IDA PMID:10373562; IDA PMID:10381567; IDA PMID:14764653; IDA PMID:17049510; 1 more
- Pou1f1: part of, IC PMID:11891224
- Pou2f1: part of, IDA PMID:12782656; IDA PMID:7969117
- Pou2f3: part of, IDA PMID:7682011
- Pou3f1: part of, IDA PMID:12782656
- Pou3f2: part of, IDA PMID:12782656
- Pou4f3 (POU domain, class 4, transcription factor 3): part of, IC PMID:15465029
- Pou5f1: part of, IDA PMID:17507372; IDA PMID:22344693; IDA PMID:7969117; ISO
- Prdm16: part of, IC PMID:28930673
- Prop1: part of, IDA PMID:16678101; IBA
- Ptf1a: part of, IDA PMID:17938243; TAS PMID:9851981; ISS; ISO; 1 more
- Pus1: part of, IDA PMID:15327771
- Rara: part of, EXP PMID:10882070; IPI PMID:21152046; IEA; ISO
- Rarg: part of, IDA PMID:18439490
- Rb1: part of, IDA PMID:10082561
- Rbl1: part of, IDA PMID:10082561; IBA
- Rbl2: part of, IDA PMID:10082561; IBA
- Rbm14: part of, ISS; IEA; ISO
- Rbpj: part of, IDA PMID:17938243; IEA
- Rbpjl: part of, IDA PMID:17938243
- Rfx3: part of, IDA PMID:20413507
- Riox2: part of, IPI with Nfatc2 (part of T cell) PMID:19561615; IPI with Nfatc1 (part of T cell) PMID:19561615
- Runx2: part of, IDA PMID:16751105; IEA
- Rxra: part of, EXP PMID:10882070; IPI PMID:21152046; IEA; ISO
- Sall4: part of, IC PMID:16380715
- Sap18: part of, ISO PMID:9511770
- Satb2: part of, IDA PMID:16751105
- Scx: part of, IDA PMID:19828133; ISO
- Sin3a: part of, IPI with Hdac1 PMID:17182846; IPI with Jun PMID:17182846; IPI with Hdac2 PMID:17182846; IPI with PR:Q60974 PMID:17182846; 1 more
- Six1 (sine oculis-related homeobox 1): part of, IDA PMID:14628042; IPI with PR:Q60698 PMID:19008232; IBA
- Ski: part of, IPI with Six1 PMID:19008232; IPI with Eya3 PMID:19008232; IBA
- Skor1: part of, IDA PMID:15528197; IBA
- Smad1: part of, IDA PMID:14633973; IEA
- Smad2: part of, IDA PMID:17568773; IDA PMID:9702197; IEA; ISO
- Smad3: part of, IEA; ISS; ISO
- Smad4: part of, IPI with UniProtKB:P70056 PMID:9288972; IEA; ISO
- Snai3: part of, IDA PMID:10606664
- Sox14: part of, IDA PMID:22344693
- Sox15: part of, IDA PMID:22344693
- Sox17: part of, IDA PMID:22344693; IEA; ISO
- Sox18 (SRY (sex determining region Y)-box 18): part of, IDA PMID:22344693
- Sox2: part of, IDA PMID:17507372; IDA PMID:22344693
- Sox4: part of, IDA PMID:22344693
- Sox5: part of, IDA PMID:22344693
- Sox6: part of, IC PMID:14530442
- Sox8: part of, IDA PMID:22344693
- Sox9 (SRY (sex determining region Y)-box 9): part of, IPI with Arid5a PMID:21346191; IDA PMID:22344693; ISO; IEA
- Spi1 (Spi-1 proto-oncogene): part of, IC PMID:11980719; IEA; ISO
- Spib: part of, IC PMID:11980719
- Sra1: part of, IDA PMID:15327771
- Sry: part of, IDA PMID:22344693
- Ssbp3: part of, IDA PMID:26494787
- Stat3: part of, IDA PMID:19911006; ISO
- Sub1: part of, IBA; IEA; ISO
- Taf4b: part of, TAS PMID:11557891; IEA
- Tal1: part of, IPI with Tcf3 PMID:15314159; IPI with Lmo2 PMID:15314159; IDA (part of interneuron) PMID:19323994; IDA PMID:8760303; 2 more
- Tbl1x: part of, IDA PMID:15728386
- Tbx2: part of, IDA PMID:12023302; IPI with Nkx2-5 PMID:18285513; IPI with Msx2 PMID:18285513
- Tbx5: part of, IPI with Msx2 PMID:18285513
- Tcf12: part of, IDA PMID:15351717; IBA
- Tcf21: part of, IDA PMID:9545521
- Tcf3: part of, IDA PMID:12200424; IPI with Tal1 PMID:15314159; IPI with Lmo2 PMID:15314159; IDA PMID:17938243; 5 more
- Tcf4: part of, IDA PMID:15351717; IDA PMID:8978694; IBA
- Tcf7l2: part of, IDA PMID:12861022
- Tead1: part of, IC PMID:14762206; IDA PMID:16207754; IBA; IEA
- Tead2: part of, IDA PMID:16207754; IBA; IEA
- Tead3: part of, IGI with Yap1 PMID:16207754; IBA; IEA
- Tead4 (TEA domain family member 4): part of, IDA PMID:16207754; IBA; IEA
- Tfap2a: part of, TAS PMID:11522791
- Tfap2d: part of, IPI with Tfap2a PMID:11522791
- Tfcp2: part of, TAS PMID:11073954
- Tfcp2l1 (transcription factor CP2-like 1): part of, ISA PMID:11073954
- Tfdp1: part of, IDA PMID:10082561; IEA
- Tfdp2: part of, IC PMID:11591818; IEA
- Tfe3 (transcription factor E3): part of, IC PMID:15994295
- Tfeb: part of, IDA PMID:15994295
- Tle1: part of, IDA PMID:15528197; IBA
- Trrap: part of, IDA PMID:12464179
- Twist2: part of, IPI with Tcf3 PMID:7589808
- Usf1: part of, IC PMID:15466854; IEA; ISO
- Wwtr1: part of, IDA PMID:14970209
- Yap1: part of, IGI with Tead1 PMID:16207754; IGI with Tead2 PMID:16207754; IGI with Tead4 PMID:16207754; IGI with Tead3 PMID:16207754
- Yy1: part of, IDA PMID:11861914; IBA; ISO; IEA

Genes annotated directly: part of, ISO; IEA (8):
- Ascc1 (activating signal cointegrator 1 complex subunit 1)
- Gcm1 (glial cells missing homolog 1)
- Isl1 (ISL1 transcription factor, LIM/homeodomain)
- Med17 (mediator complex subunit 17)
- Med27 (mediator complex subunit 27)
- Med7 (mediator complex subunit 7)
- Snf8 (SNF8, ESCRT-II complex subunit, homolog (S. cerevisiae))
- Trp53 (transformation related protein 53)

Genes annotated directly: part of, IEA; ISO (18):
- Hax1 (HCLS1 associated X-1)
- Trp63 (transformation related protein 63)
- Flywch1 (FLYWCH-type zinc finger 1)
- Taf7 (TATA-box binding protein associated factor 7)
- Foxp2 (forkhead box P2)
- Mef2a (myocyte enhancer factor 2A)
- Mta2 (metastasis-associated gene family, member 2)
- Hcls1 (hematopoietic cell specific Lyn substrate 1)
- Prkdc (protein kinase, DNA activated, catalytic polypeptide)
- Foxp3 (forkhead box P3)
- Foxf2 (forkhead box F2)
- Gata1 (GATA binding protein 1)
- Zfpm1 (zinc finger protein, multitype 1)
- Rela (Rela proto-oncogene, NFKB subunit)
- Pou4f2 (POU domain, class 4, transcription factor 2)
- Trp73 (transformation related protein 73)
- Npas2 (neuronal PAS domain protein 2)
- Esr1 (estrogen receptor 1 (alpha))

Genes annotated directly: part of, IBA (31):
- Atf7ip2 (activating transcription factor 7 interacting protein 2)
- Dach2 (dachshund family transcription factor 2)
- Gps2 (G protein pathway suppressor 2)
- Hif3a (hypoxia inducible factor 3, alpha subunit)
- Junb (jun B proto-oncogene, AP-1 transcription factor subunit)
- Jund (jun D proto-oncogene, AP-1 transcription factor subunit)
- Mideas (mitotic deacetylase associated SANT domain protein)
- Nfat5 (nuclear factor of activated T cells 5)
- Nfatc3 (nuclear factor of activated T cells, cytoplasmic, calcineurin dependent 3)
- Nr4a2 (nuclear receptor subfamily 4, group A, member 2)
- Ptov1 (prostate tumor over expressed gene 1)
- Rcor1 (REST corepressor 1)
- Rcor2 (REST corepressor 2)
- Rcor3 (REST corepressor 3)
- Six2 (sine oculis-related homeobox 2)
- Six3 (sine oculis-related homeobox 3)
- Six4 (sine oculis-related homeobox 4)
- Six5 (sine oculis-related homeobox 5)
- Six6 (sine oculis-related homeobox 6)
- Skil (SKI-like proto-oncogene)
- Skor2 (SKI family transcriptional corepressor 2)
- Tle2 (transducin-like enhancer of split 2)
- Tle3 (transducin-like enhancer of split 3)
- Tle4 (transducin-like enhancer of split 4)
- Tle6 (transducin-like enhancer of split 6)
- Tle7 (TLE family member 7)
- Trerf1 (transcriptional regulating factor 1)
- Yy2 (Yy2 transcription factor)
- Zfp143 (zinc finger protein 143)
- Zfp42 (zinc finger protein 42)
- Zfp541 (zinc finger protein 541)

Genes annotated directly: part of, ISO (15):
Bex2 Xrcc6 Taf1 Hdac9 Foxp4 Naa15 Bex1 Foxp1 Mef2b Apex1 Zfhx3 Elob Lmo2 Parp1 Gfi1b

Genes annotated directly: part of, IEA (15):
- Ascl4 (achaete-scute family bHLH transcription factor 4)
- Ascl5 (achaete-scute family bHLH transcription factor 5)
- Bmal2 (basic helix-loop-helix ARNT like 2)
- E2f2 (E2F transcription factor 2)
- E2f3 (E2F transcription factor 3)
- E2f4 (E2F transcription factor 4)
- E2f5 (E2F transcription factor 5)
- E2f6 (E2F transcription factor 6)
- E2f7 (E2F transcription factor 7)
- E2f8 (E2F transcription factor 8)
- Smad5 (SMAD family member 5)
- Smad6 (SMAD family member 6)
- Smad7 (SMAD family member 7)
- Smad9 (SMAD family member 9)
- Taf4 (TATA-box binding protein associated factor 4)

Further genes annotated to more specific terms (284):
Adnp, Akirin2, Ankhd1, Ankrd17, Anxa2, Ar, Arid4a, Ascl1, Ascl2, Atf2, Atf3, Atf6, Atf6b, Atf7, Atxn7, Atxn7l3, Bach1, Bach2, Batf, Batf2, Batf3, Bcl9, Bcl9l, Bdp1, Bhlhe41,
Bin1, Brf1, Brf2, C1d, Carm1, Cbfb, Cbx3, Cbx5, Ccnd1, Ccnh, Cdk2ap1, Cdk2ap2, Cdk7, Cdx2, Cebpb, Cebpd, Cebpe, Cebpg, Cebpz, Chd3, Chd4, Chd5, Coro2a, Creb3, Crebzf,
Cry2, Ctbp1, Ctbp2, Ctnnbip1, Dbp, Ddit3, Ddx20, Deaf1, Depdc1a, Dr1, Drap1, Elane, Eny2, Ercc2, Ercc3, Etv3, Fosl1, Fosl2, Foxo3, Gata4, Gatad2a, Gatad2b, Gemin5, Gfi1, Gli3,
Gmnn, Gtf2a1, Gtf2a1l, Gtf2a2, Gtf2b, Gtf2e1, Gtf2e2, Gtf2f1, Gtf2f2, Gtf2h1, Gtf2h2, Gtf2h3, Gtf2h4, Gtf2h5, Gtf3c1, Gtf3c2, Gtf3c3, Gtf3c4, Gtf3c5, Gtf3c6, H1f0, Hand1, Hdac3, Hdac4, Hdac5,
Hdgf, Hdx, Hipk2, Hlf, Hltf, Hmga1, Hmgb1, Hnrnpab, Hnrnpu, Hoxb9, Hoxc9, Hyal2, Ing2, Insm1, Insm2, Irf9, Jazf1, Jdp2, Kat2a, Kdm1a, Lin37, Lin52, Lin54, Lin9, Lmo4,
Maf, Maff, Maml1, Max, Mbd2, Mbd3, Mdm2, Mdm4, Med1, Med10, Med11, Med14, Med15, Med16, Med18, Med19, Med20, Med21, Med22, Med24, Med26, Med28, Med29, Med30, Med31,
Med4, Med6, Med8, Med9, Men1, Mier1, Mlx, Mlxip, Mnat1, Mnt, Mta1, Mta3, Mxd1, Mxd3, Mxd4, Mxi1, Myb, Myc, Mycn, Mycs, Myf5, Myf6, Myocd, Myog, N4bp2l2,
Ncoa3, Ncor2, Neurod1, Nfe2, Nfe2l1, Nfe2l3, Nfil3, Nfya, Nono, Notch1, Nr0b2, Nr1h2, Nr1h3, Nr1h4, Nr1h5, Nr5a1, Nr5a2, Pasd1, Per2, Phf12, Pou2af1, Pou2f2, Pou3f3, Pou3f4, Pou4f1,
Pou5f2, Pou6f1, Pou6f2, Ppara, Ppard, Pparg, Prdm10, Psmc5, Pspc1, Pygo1, Pygo2, Rarb, Rbbp4, Rbbp7, Rbbp8, Relb, Rest, Rfx5, Rfxank, Rfxap, Runx1, Runx1t1, Runx3, Rxrb, Rxrg,
S100a10, Sall1, Sdr16c5, Sfpq, Snapc1, Snapc2, Snapc3, Snapc4, Snapc5, Sp1, Sp3, Spen, Stat1, Stat2, Stat4, Stat5a, Stat5b, Stat6, Supt3, Tada3, Taf10, Taf11, Taf12, Taf13, Taf1a,
Taf1b, Taf1c, Taf1d, Taf2, Taf3, Taf5, Taf5l, Taf6, Taf6l, Taf7l, Taf7l2, Taf8, Taf9, Taf9b, Tbl1xr1, Tbp, Tbpl1, Tbx15, Tbx18, Tbx22, Tcea1, Tcf15, Tcf7, Tcf7l1, Thap11,
Thra, Thrb, Trim28, Usp22, Vdr, Wwox, Xbp1, Ywhab, Zbtb16
